# medial rectus

Organism: Danio rerio
Source: Alliance of Genome Resources curated wild-type expression
Aspect: zebrafish anatomy

Extraocular muscle that runs parallel to the long axis of the fish and inserts on the anterior side of the eye at the sclera-corneal (SC) junction.  The medial rectus lies in the same anatomical plane as the lateral rectus.  The medial rectus is innervated by the oculomotor nerve.

Genes expressed here (13):
- tbx15 (T-box transcription factor 15): (Pharyngula:Prim-25, RNA in situ) PMID:12175500
- six1b (SIX homeobox 1b): (Larval:Protruding-mouth, RNA in situ) PMID:19409884; (Pharyngula:Prim-25, RNA in situ) PMID:19409884; 1 more
- tnni1b (troponin I type 1b (skeletal, slow)): (Larval:Protruding-mouth, RNA in situ) PMID:19602390; (Larval:Day 4, RNA in situ) PMID:19602390
- meox1 (mesenchyme homeobox 1): (Hatching:Long-pec, RNA in situ) PMID:20885977
- ptp4a3a (protein tyrosine phosphatase 4A3a): (Larval:Protruding-mouth, RNA in situ) PMID:23641863
- msc (musculin (activated B-cell factor-1)): (Larval:Protruding-mouth, RNA in situ) PMID:21347725; (Hatching:Long-pec, RNA in situ) PMID:21347725; 2 more
- pdlim2 (PDZ and LIM domain 2 (mystique)): (Larval:Day 4, RNA in situ) PMID:17045553
- myod1 (myogenic differentiation 1): (Pharyngula:Prim-15, RNA in situ) PMID:19409884; (Pharyngula:Prim-15, RNA in situ) PMID:17007832; 5 more
- myhz2 (myosin, heavy polypeptide 2, fast muscle specific): (Larval:Day 4, RNA in situ) PMID:23165295
- myog (myogenin): (Hatching:Long-pec, RNA in situ) PMID:19409884
- myf5 (myogenic factor 5): (Larval:Protruding-mouth, RNA in situ) PMID:19409884
- thbs4b (thrombospondin 4b): (Larval:Protruding-mouth, immunohistochemistry) PMID:24941943
- hspb1 (heat shock protein family B (small) member 1): (Larval:Day 4, immunohistochemistry) PMID:23313812

Identifier: ZFA:0000301
Synonyms: medial recti
Parent terms: is a muscle; part of extraocular musculature
